carbohydrate derivative catabolic process (GO:1901136)
Homo sapiens, miEAA, GO Annotations indirect mature

microRNAs (5):
hsa-miR-148b-3p, hsa-miR-122-5p, hsa-miR-340-3p, hsa-miR-181a-5p, hsa-miR-128-3p
